Organism: Homo sapiens
Source: ENCORI (starBase), predicted sites supported by Argonaute CLIP-seq

Targets (1745):
AAMP, AARS1, ABAT, ABCC3, ABCF2, ABCG1, ABHD2, ABI2, AC004997.1, AC008012.1, AC009133.6, AC009879.3, AC010422.6, AC022400.5, AC046185.1, AC073508.2, AC087721.2, AC091167.2, AC108488.2, AC120114.4, AC132217.2, AC135050.2, AC139530.2, AC244197.3, ACACA,
ACAD9, ACADM, ACER3, ACSL6, ACTB, ACTMAP, ACTR1A, ACTR8, ACVR1B, ACVR2B, ADAMTS5, ADAMTS9, ADAR, ADCY6, ADD1, ADD2, ADD3, ADGRE5, ADGRL2, ADM, ADM2, ADO, AEN, AFAP1, AFG3L2,
AGAP1, AGAP3, AGO1, AGO3, AGPAT3, AGRN, AHDC1, AIRIM, AKAP10, AKAP13, AKT2, AL031178.1, AL135905.2, AL160269.1, AL358472.7, AL445685.3, ALDH1A2, ALDH1L2, ALDH3A2, ALDH6A1, ALG2, ALPP, AMBRA1, AMFR, AMIGO1,
AMOT, AMOTL2, AMPD2, ANAPC7, ANGEL1, ANGEL2, ANKRD17, ANKS6, ANP32E, AP000944.5, AP002748.5, AP1B1, AP1G1, AP2B1, AP3S2, AP4E1, AP5B1, APAF1, APBB2, APC, APEX1, APH1A, APH1B, APLP2, APOB,
APOBEC3C, APOL6, APPL2, ARF4, ARFGEF1, ARFGEF2, ARHGAP1, ARHGAP18, ARHGAP29, ARHGAP32, ARHGAP39, ARID2, ARID3A, ARID5B, ARL10, ARLN, ARNT2, ARPP19, ASAP2, ASH1L, ASPH, ATAD3A, ATAD3B, ATCAY, ATF7IP,
ATG12, ATG4C, ATL2, ATM, ATP13A2, ATP1B1, ATP1B2, ATP2A2, ATP2B1, ATP5MJ, ATP6V0A2, ATP6V0E2, ATP6V1C1, ATP7B, ATPAF1, ATRX, ATXN1, ATXN10, ATXN7, ATXN7L3, ATXN7L3B, AVL9, AXL, B3GALT6, B3GAT3,
B3GLCT, B4GALT1, B4GAT1, BACH1, BAG5, BBC3, BBS1, BCAP31, BCAS1, BCL10, BCL11A, BCL2L11, BCL2L12, BCL2L2, BCL7A, BCL7C, BCL9L, BCORL1, BDKRB2, BET1L, BICRA, BIRC5, BIRC6, BLOC1S3, BMF,
BMI1, BNIP3L, BRCA1, BRD8, BRMS1, BRPF3, BRWD1, BSG, BSN, BTG2, BTN2A1, BUB3, BZW1, C1orf115, C1orf198, C1orf21, C1QTNF5, C1RL, C2CD2L, C2orf69, C3orf52, C5orf15, C6orf120, C8orf33, C8orf58,
C8orf82, CACFD1, CALM1, CAMK2D, CAMSAP3, CAPN15, CAPRIN1, CARD10, CASP2, CASTOR1, CAV1, CAV2, CAVIN1, CBFB, CBL, CBS, CBX2, CBX3, CBX5, CCDC117, CCDC134, CCDC6, CCKBR, CCM2, CCND3,
CCNF, CCNI, CCNJ, CCNL2, CCT3, CD164, CD276, CD74, CD82, CD93, CD99L2, CDC14A, CDC25A, CDC25B, CDC27, CDC42BPA, CDC42EP2, CDC42EP3, CDC42SE2, CDC73, CDCA4, CDK10, CDK11A, CDK16, CDK17,
CDK2AP2, CDKN1A, CDKN1B, CDKN1C, CDON, CDR2, CDS2, CDV3, CEMIP, CENPT, CEP104, CEP43, CES2, CETN2, CGN, CHAC1, CHAMP1, CHD3, CHKA, CHMP1A, CHMP7, CHP1, CHTF18, CHTF8, CHURC1,
CILK1, CIPC, CISH, CITED4, CIZ1, CLCN3, CLCN5, CLCN6, CLDN12, CLDN4, CLDN6, CLEC16A, CLIC4, CLMP, CLN8, CMIP, CMTM3, CMTM4, CMTM6, CMTM7, CMTR1, CNDP2, CNIH4, CNN2, CNNM4,
CNOT6, COA3, COG8, COL18A1, COL4A6, COL6A2, CPA4, CPD, CPM, CPS1, CPSF2, CPSF4, CRAT, CREB3L2, CREBL2, CREG1, CRIP2, CRKL, CRTAP, CRTC3, CRY2, CSF3, CSGALNACT2, CSK, CSRNP2,
CTBP1, CTDSP2, CTDSPL, CTNS, CTSB, CTSD, CTSS, CTXN1, CUX1, CXCL5, CYB561A3, CYB561D1, CYB5B, CYB5R3, CYP20A1, CYP46A1, DAP, DAZAP1, DBNDD1, DBNDD2, DBNL, DCAF10, DCAF16, DCAF7, DCBLD2,
DCHS1, DCLRE1B, DCP1A, DCP2, DCTN5, DCUN1D5, DDA1, DDI2, DDX18, DDX21, DDX3X, DDX46, DDX55, DEDD, DEMA1, DENND10, DENND4B, DENND5A, DENND5B, DENR, DERPC, DES, DFFA, DGCR2, DGKZ,
DHCR24, DHFR, DHRS2, DHX30, DIAPH1, DISP2, DLC1, DLG3, DMBX1, DNAAF9, DNAJB12, DNAJB14, DNAJB2, DNAJB6, DNAJC11, DNAJC16, DNAJC5, DNM1, DNM2, DOT1L, DPH3, DPP4, DRAM1, DSC3, DSG2,
DTD2, DTNA, DTX3L, DUSP16, DUSP18, DUSP3, DVL3, DYRK2, DZIP1, E2F1, E2F3, EARS2, EBI3, EDA, EDA2R, EDEM1, EDEM3, EEF1A1, EEF2K, EEIG2, EFCAB14, EFHD1, EFNA3, EFNB1, EFNB2,
EIF2AK2, EIF2AK4, EIF2S3, EIF3B, EIF4G1, EIF4G2, EIF5, ELAVL3, ELF1, ELOA, ELOVL6, ELP5, ELP6, EMC1, EML4, EMP2, ENO1, ENO2, ENOPH1, ENTPD6, ENTPD7, EOGT, EPDR1, EPHA2, EPHA4,
EPHB4, EPN1, ERBB3, ERLIN1, ERP29, ESCO2, ESPL1, ESRP2, ESYT1, ETNK1, ETNK2, ETS1, ETV1, EVL, EXOC4, EXOSC6, EXTL3, FAABTP, FADS1, FADS2, FAM107B, FAM110B, FAM120A, FAM120AOS, FAM168B,
FAM169A, FAM222B, FAM234B, FAM53C, FAM8A1, FANCC, FAR1, FAT1, FBLIM1, FBLN1, FBXL18, FBXO21, FBXW7, FCF1, FGF2, FGFR4, FHL1, FICD, FKBP15, FKBP5, FKBP9, FKRP, FLII, FLT1, FMNL2,
FN3KRP, FNBP1, FOS, FOSL1, FOSL2, FOXK1, FOXK2, FOXO3, FOXRED2, FRMD8, FRS2, FSAF1, FSCN1, FSTL1, FTL, FTO, FURIN, FZD4, FZD5, GABPB2, GABRG2, GALNT2, GALNT4, GARS1, GAS7,
GASK1B, GATAD1, GATAD2B, GATD1, GBA2, GCH1, GDA, GDI1, GEMIN2, GET1, GFOD1, GFPT1, GGA2, GID8, GIGYF1, GINS2, GIT1, GJC1, GK5, GLUL, GMFB, GMPPA, GNA12, GNE, GNG12,
GNG13, GNG3, GNG5, GNL3L, GOLGA3, GOLIM4, GOLM2, GOLPH3L, GOSR2, GOT1, GPAT3, GPATCH2L, GPATCH8, GPD2, GPR63, GPX8, GRIA1, GRINA, GRK3, GRPEL2, GRSF1, GSE1, GSK3B, GSTCD, GTF2B,
GTPBP1, GTPBP10, GUCD1, GUK1, H1-10, H2AX, HACD2, HACD3, HAS3, HASPIN, HAUS3, HBS1L, HCFC1, HCLS1, HDAC1, HDDC3, HEG1, HELLS, HELZ, HENMT1, HERC2, HGSNAT, HIC2, HIF1AN, HIGD1A,
HILPDA, HIP1, HIPK1, HIVEP2, HK1, HK2, HLF, HMGB3, HMGCS1, HMOX1, HNRNPA1, HNRNPDL, HOOK1, HOXA5, HOXB7, HPCAL1, HPRT1, HPS4, HRK, HS6ST2, HSPA12A, HSPA8, HTT, HYOU1, IBA57,
ID4, IDH3A, IDS, IER2, IFFO2, IFI44L, IFNAR1, IFNAR2, IGF2, IGF2BP1, IGF2BP3, IGFBP4, IGFBP5, IGHMBP2, IL1A, IL1B, IL21R, ILF3, ILRUN, INSIG1, INTS15, INTS9, IP6K1, IP6K2, IPO9,
IPPK, IQCE, IQGAP1, IRF1, IRF3, IRGQ, IRS4, ISCA2, ISOC2, ITGA2, ITGA3, ITGB3, ITGB5, ITGB8, ITM2C, ITPK1, ITPKB, ITPRIPL2, JAK1, JARID2, JPT1, JRK, JUN, KANK2, KANSL3,
KAT6A, KAT8, KATNB1, KCNC4, KCNJ11, KCNJ14, KCTD20, KCTD21, KDM2A, KDM4B, KDM5A, KDM5C, KHSRP, KIAA1143, KIAA1549, KIAA1549L, KIDINS220, KIF11, KIF13B, KIF26A, KIF2A, KIF3B, KLC2, KLF11, KLF3,
KLF6, KLHDC3, KLHL15, KLHL18, KLHL22, KLHL24, KLHL8, KMT2A, KMT2D, KMT2E, KMT5A, KMT5C, KNSTRN, KPNA3, KPNA4, KPNA6, KREMEN1, KRT80, LAMB3, LAMC1, LAMP2, LAMTOR3, LAMTOR4, LANCL1, LAPTM4B,
LASP1, LBR, LCOR, LDHA, LETM1, LHFPL2, LIMD1, LIMD2, LIMK1, LIMK2, LLGL1, LLPH, LMAN2, LMBR1, LMBR1L, LMNA, LMNB2, LMO7, LMTK2, LNPEP, LONP2, LONRF1, LONRF2, LOX, LPAR3,
LPGAT1, LPIN1, LPIN2, LPL, LRCH3, LRFN4, LRP10, LRRC58, LRRC59, LRRC61, LRRC8B, LRRTM2, LSM14A, LSM14B, LY6K, LYNX1, LYNX1-SLURP2, LYPLA2, LYRM1, LYRM4, LYRM7, LYSMD1, M6PR, MAFG, MAGED1,
MAGI1, MAGT1, MANBAL, MAP1A, MAP1B, MAP1LC3A, MAP2K3, MAP3K13, MAP3K2, MAP3K9, MAP4, MAP7, MAPK1, MAPK6, MAPK8IP1, MAPKAPK2, MAPKAPK3, MARCHF5, MARCKSL1, MASP1, MAST3, MATR3, MAZ, MBD2, MBD6,
MBNL3, MCOLN2, MCRS1, MDM4, MDN1, MED13, MED13L, MED16, MED20, MEF2A, MEF2D, MEN1, METAP1, METRN, METTL16, METTL2B, MEX3A, MEX3C, MFAP3L, MFRP, MGAT4A, MGAT5, MGLL, MGRN1, MIA-RAB4B,
MIB1, MICALL1, MIDN, MIEF2, MIGA1, MIMS2, MINDY1, MINDY2, MIOS, MITF, MKI67, MKNK2, MLEC, MLX, MLXIP, MMAB, MMACHC, MMP15, MMS19, MNT, MOB3A, MPDU1, MPI, MPV17L2, MPZL1,
MRFAP1L1, MRI1, MROH1, MRPL19, MRPL3, MRPL34, MRPL4, MRPL49, MRPS16, MRPS27, MRTFA, MS4A7, MT1E, MTAP, MTCH2, MTCL2, MTDH, MTERF4, MTF1, MTF2, MTHFR, MTMR12, MTMR3, MTMR9, MTRFR,
MTSS2, MTURN, MTUS1, MTX3, MUL1, MXD4, MXRA7, MYC, MYD88, MYDGF, MYH10, MYL12A, MYO18A, MYORG, NAA25, NAA40, NAE1, NAP1L5, NAV1, NAV2, NCAM1, NCAPD3, NCAPG2, NCEH1, NCLN,
NCOA5, NCOA6, NCOR2, NDFIP1, NDOR1, NDRG4, NDST1, NDST2, NDUFB6, NDUFS8, NDUFV3, NECTIN1, NECTIN2, NEDD4L, NEFL, NEK2, NEK4, NEK6, NENF, NEO1, NET1, NEURL1, NF1, NFAT5, NFATC2IP,
NFKBIE, NGRN, NHERF2, NHSL3, NID1, NIPA1, NIPAL1, NIPSNAP1, NIPSNAP2, NLE1, NME4, NOL4L, NOL9, NOM1, NONO, NOP10, NOTCH2, NOVA2, NPLOC4, NPTX1, NPTXR, NR2C2, NREP, NRP1, NRP2,
NSD1, NSD2, NSMF, NT5C2, NT5DC3, NT5E, NTRK2, NUAK2, NUCB1, NUDCD3, NUDT16, NUDT16L1, NUDT19, NUDT21, NUMA1, NUP210, NUP43, NUP54, NUSAP1, NXPE3, OCIAD1, OGFOD1, OGT, OLA1, OPALIN,
ORC6, OSBP, OSBPL2, OSBPL5, OSBPL8, OTUB1, P3H3, PABIR2, PACS1, PACS2, PAFAH1B1, PAG1, PAGR1, PAICS, PAIP2B, PALD1, PANK3, PAQR3, PAQR4, PARD6G, PARM1, PATL1, PCBP2, PCDH1, PCDH10,
PCDH17, PCDH19, PCGF5, PCK2, PCNT, PCSK9, PCYOX1, PDCL, PDE2A, PDE3A, PDE4D, PDF, PDGFC, PDGFRB, PDLIM2, PDLIM7, PDP2, PDPK1, PDSS2, PDXK, PEA15, PEAK1, PEDS1, PELI2, PER2,
PEX19, PEX26, PFDN1, PHACTR2, PHACTR4, PHC2, PHF20, PHF20L1, PHLPP2, PI15, PI4K2A, PIEZO1, PIGM, PIGS, PIK3R3, PIM1, PIM2, PIP4K2A, PIP4K2B, PKDCC, PKMYT1, PLA2R1, PLAG1, PLAGL2, PLCD3,
PLEK, PLEKHA1, PLEKHG5, PLEKHH3, PLIN3, PLK3, PLOD2, PLPPR4, PLXNA2, PLXNA3, PM20D2, PMEPA1, PML, PMM2, PMP2, PMP22, PNN, PNPO, POC1B-GALNT4, PODN, PODXL, POFUT1, POGZ, POLD3, POLE3,
POLR2J, POLR3D, POLR3H, POMT2, POU2F1, PPARD, PPARGC1B, PPAT, PPCS, PPFIA2, PPFIBP1, PPIL2, PPM1F, PPM1G, PPP1R3D, PPP2R5D, PPP3R1, PPP6C, PPP6R3, PRDM1, PRDM2, PRDX6, PRIM1, PRKACB, PRKAR2A,
PRKCA, PRKCB, PRKCI, PRKD3, PRLR, PRMT2IP, PRMT6, PRNP, PROX1, PRP4K, PRPF19, PRPF40A, PRPSAP2, PRR11, PRR13, PRR14L, PRSS8, PSAP, PSKH1, PSMB2, PSMD12, PSMG4, PTAR1, PTBP1, PTBP3,
PTCH1, PTGFRN, PTMS, PTP4A1, PTPA, PTPN9, PTPRE, PTPRF, PTPRK, PTPRN, PTPRT, PURA, PURB, PWWP2B, PXK, PXN, PYGB, QKI, QPRT, RAB11FIP1, RAB11FIP2, RAB11FIP3, RAB11FIP5, RAB15, RAB21,
RAB31, RAB3B, RAB3D, RAB4B, RAB5B, RAB5C, RAB6B, RAB7A, RAB8A, RABGAP1L, RABIF, RABL6, RAD9A, RAE1, RALA, RALGAPA1, RALY, RANBP10, RAP1GAP2, RAP2A, RAP2C, RAPGEF2, RASA1, RASAL2, RASD1,
RASGEF1A, RASL10B, RAVER2, RB1CC1, RBBP4, RBBP5, RBFOX2, RBM11, RBM23, RBM26, RBM33, RBMS2, RBSN, RC3H1, RC3H2, RCBTB1, RCC2, RCHY1, RCN2, RCN3, REEP1, REEP2, RELA, RETREG1, REV3L,
RFC1, RFC5, RFK, RFLNB, RFWD3, RFX1, RGMB, RHOBTB3, RHPN2, RIMOC1, RIMS1, RIPK1, RLIM, RMI2, RMND5B, RNASEH1, RNF11, RNF114, RNF125, RNF138, RNF141, RNF24, RNF34, RNF40, RNF41,
RNF44, RNPEP, RPH3A, RPL15, RPL28, RPL32, RPL36, RPL37, RPL7L1, RPS19BP1, RPS20, RPS6KB1, RPUSD3, RRAGD, RRM1, RRM2B, RRP15, RRP1B, RRP7A, RSRP1, RTL8A, RTL8B, RTL8C, RTN3, RUFY2,
RUNDC1, RXRA, S100A16, S100P, S100PBP, S1PR2, SACK1H, SAFB, SAMD8, SBF2, SBK1, SBNO1, SCAMP2, SCAMP4, SCAMP5, SCARB1, SCCPDH, SCD, SCD5, SCML1, SCML2, SCN7A, SCYL1, SDC1, SDE2,
SDHAF2, SEC11A, SEC22C, SEC61A1, SEL1L, SELENOF, SELENOH, SELENOI, SELENON, SEMA4A, SEMA6A, SEMA7A, SENP1, SEPTIN11, SEPTIN4, SEPTIN8, SERINC1, SERINC2, SERINC3, SERPINB9, SERPINH1, SESN1, SESN2, SETD4, SETD5,
SETD7, SF1, SFT2D3, SFXN2, SFXN5, SGCB, SGO1, SGPL1, SGTB, SH2B3, SH2D4A, SH3BP2, SH3BP5L, SH3GL1, SH3PXD2A, SHCBP1, SIK3, SKI, SKIDA1, SLAMF6, SLC11A2, SLC15A4, SLC16A2, SLC17A5, SLC19A2,
SLC1A2, SLC22A23, SLC22A9, SLC25A10, SLC25A15, SLC25A22, SLC25A37, SLC25A45, SLC26A2, SLC29A4, SLC30A7, SLC35B2, SLC35B4, SLC35D2, SLC35E1, SLC35F2, SLC35F6, SLC38A9, SLC39A1, SLC39A3, SLC39A9, SLC43A2, SLC44A2, SLC5A3, SLC5A6,
SLC60A2, SLC6A8, SLC7A1, SLC7A11, SLC7A2, SLC7A6, SLC9A1, SMAD1, SMAD5, SMAD9, SMAGP, SMARCAL1, SMARCD1, SMARCE1, SMCR8, SMU1, SMYD5, SNAP23, SNN, SNRNP200, SNRNP25, SNTB1, SNTB2, SNU13, SNX19,
SNX22, SNX4, SOCS6, SOD3, SOWAHC, SOX18, SOX7, SP1, SP6, SPAG9, SPART, SPATA2, SPECC1L, SPIN1, SPIN4, SPIRE1, SPON2, SPRED1, SPRY4, SPRYD3, SPTLC2, SPTY2D1, SRC, SREBF2, SREK1IP1,
SRF, SRGAP1, SRPRA, SRPX, SRSF1, SS18L2, SSBP3, SSH2, SSR1, SSTR1, ST3GAL1, ST6GAL1, ST8SIA3, STAT3, STAT5B, STC1, STC2, STK17B, STK4, STK40, STOM, STRADA, STRADB, STRIP1, STRN,
STX17, STX5, STX6, SUMF2, SUN1, SUPT16H, SUSD6, SV2A, SVIP, SYAP1, SYNJ2, SYNJ2BP, SYNPO, SYP, SYS1-DBNDD2, SYT11, SYT7, SZT2, TAB1, TAB2, TAF5, TAF8, TAF9B, TANC2, TANGO2,
TAOK1, TBC1D13, TBC1D16, TBC1D20, TBC1D22B, TBC1D24, TCAF1, TCEANC2, TCERG1, TCF12, TCHP, TCIRG1, TCOF1, TDP1, TEAD1, TENT5C, TERF1, TET3, TEX261, TFDP1, TFPI, TGFBR1, TGFBR3, TGIF2, TGM2,
TGOLN2, THBD, THEM6, THRAP3, THY1, TIGAR, TIMM10B, TIMP2, TIPE1, TJP1, TK1, TLCD1, TLL1, TM2D2, TM7SF3, TMBIM6, TMC7, TMED8, TMEM11, TMEM120B, TMEM121B, TMEM132A, TMEM170A, TMEM177, TMEM184B,
TMEM209, TMEM214, TMEM237, TMEM248, TMEM250, TMEM259, TMEM45B, TMEM59L, TMEM65, TMEM70, TMEM9, TMPO, TMSB4X, TMUB2, TNFAIP1, TNFRSF10B, TNFRSF1A, TNFSF9, TNPO2, TNRC6B, TNS1, TOB2, TOLLIP, TOMM34, TOMM40,
TOP1, TOR1A, TOR1B, TOR2A, TOX4, TP53, TP53I13, TP53INP1, TP53INP2, TPM4, TPPP, TPRG1L, TRAF7, TRAPPC4, TRIB3, TRIM11, TRIM24, TRIM3, TRIM33, TRIM66, TRIM71, TRIOBP, TRIP6, TRPC4AP, TRPM4,
TRRAP, TSC22D2, TSC22D3, TSHZ1, TSPAN14, TSPAN3, TSPAN9, TSPYL1, TSPYL4, TTC17, TTC9C, TTLL4, TTLL7, TTPAL, TUB, TUBA1A, TUBB4A, TUBB6, TUBGCP5, TXNDC12, TXNDC15, TXNDC16, TXNIP, U2AF1, U2SURP,
UBAP1, UBAP2L, UBE2C, UBE2D2, UBE2I, UBE2J1, UBE2K, UBE2M, UBE2Q2, UBE2W, UBFD1, UBL3, UBN2, UBTD2, UBXN2B, UCK1, UCK2, UCP2, UGCG, UHMK1, UHRF1, ULK1, ULK2, UNC119B, UNC13A,
UNC13B, UNC45A, UNC5A, UNC5B, UNKL, UQCC1, UQCR11, URM1, USF3, USP2, USP31, USP33, USP37, USP45, USP49, USP54, VAMP2, VAPB, VASH1, VCF1, VCL, VCPIP1, VEGFA, VGLL3, VHL,
VKORC1, VKORC1L1, VMA21, VPS26C, VPS28, VPS36, VPS37D, VPS53, VTI1A, VWA8, VWF, VXN, WAPL, WASF1, WASF3, WBP1L, WDR20, WDR3, WDR36, WDR4, WDR45B, WDR6, WDTC1, WIPF1, WNK1,
WNK2, WNT5A, XIAP, XPNPEP3, XPO1, XPO4, XPO5, XPO7, XRCC2, XYLT2, YAP1, YIPF4, YIPF5, YOD1, YRDC, YWHAB, YWHAG, YY1AP1, ZBTB16, ZBTB20, ZBTB4, ZBTB44, ZBTB47, ZBTB6, ZBTB7A,
ZC3H4, ZC3H7B, ZC3HAV1, ZCCHC14, ZCCHC24, ZCCHC3, ZCRB1, ZDHHC18, ZDHHC5, ZDHHC6, ZDHHC9, ZER1, ZFX, ZHX1, ZIC2, ZKSCAN1, ZMAT3, ZMYM3, ZMYM4, ZMYND8, ZNF12, ZNF142, ZNF217, ZNF22, ZNF24,
ZNF264, ZNF275, ZNF282, ZNF3, ZNF320, ZNF329, ZNF358, ZNF385A, ZNF395, ZNF398, ZNF416, ZNF436, ZNF443, ZNF445, ZNF490, ZNF501, ZNF507, ZNF512B, ZNF543, ZNF562, ZNF585B, ZNF595, ZNF597, ZNF618, ZNF623,
ZNF652, ZNF654, ZNF667, ZNF687, ZNF70, ZNF714, ZNF74, ZNF740, ZNF770, ZNF772, ZNF776, ZNF799, ZNF805, ZNHIT6, ZSCAN25, ZSWIM8, ZXDA, ZXDB, ZXDC, ZYG11B

microRNA: hsa-miR-24-3p
